GO term: ligase activity
Species: Candida dubliniensis CD36
Database: Gene Ontology annotations
Description: Catalysis of the joining of two molecules, or two groups within a single molecule, using the energy from the hydrolysis of ATP, a similar triphosphate, or a pH gradient.
Identifier: GO:0016874
Synonyms: synthetase activity
Parent terms: is a catalytic activity
Child terms with annotated genes: ligase activity, forming carbon-oxygen bonds (34); ligase activity, forming carbon-sulfur bonds (9); ligase activity, forming carbon-nitrogen bonds (8); ligase activity, forming phosphoric ester bonds (2); proton-transporting ATP synthase activity, rotational mechanism (1)
Aspect: molecular function
Evidence codes: IEA electronic annotation

Genes annotated directly (2):
- CD36_03790 (aspartate--tRNA ligase): enables, IEA
- CD36_05290 (glutamyl-tRNA(Gln) amidotransferase subunit): enables, IEA

Further genes annotated to more specific terms (52):
ADE5,7 ALA1 APG7 CD36_01400 CD36_11480 CD36_12110 CD36_19030 CD36_22650 CD36_27820 CD36_28230 CD36_28550 CD36_50770 CD36_60340 CD36_60430 CD36_61150 CD36_63930 CD36_65350 CD36_71120 CD36_73280 CD36_73300 CD36_80760 CDC60 DED81 DPS1-1 FAA4
FRS2 GLN4 GRS1 GUS1 HMA1 HTS1 ILS1 KRS1 LIG4 MES1 MIS12 MSF1 MSK1 MSM1 MST1 MSW1 NAM2 PRS SES1 THS1 TYS1 UBA1 UBA2 UBA4 URA2
VAS1 WRS1
